Organism: Mus musculus
Source: miEAA, miRTarBase mature

microRNAs (1):
mmu-miR-124-3p

microRNA set: Myl9
